Organism: Homo sapiens
Source: Harmonizome dataset CCLE Cell Line Gene CNV Profiles
Set type: cell line
Association: gene-cell line associations by copy number variation of gene across cell lines
Measurement: copy number variation by microarray

High copy number (672):
LOC646736, SMG1P1, NPIPB5, RRN3P3, IRS1, MIR5702, BOK, THAP4, TANC1, SLC7A5, OTOAP1, POLR3E, PVALEF, NHEJ1, WNT6, PRKAG3, WNT10A, CYP27A1, MIR3131, SLC23A3, CDK5R2, MIR375, LINC00608, FEV, CFAP65,
IHH, LOC100129175, CRYBA2, LOC100130451, MIR4776-2, MIR4776-1, CHPF, MIR3132, ASIC4, GMPPA, DES, ABCB6, SPEG, DNPEP, PTH2R, RESP18, ZFAND2B, RETREG2, CNPPD1, NYAP2, MREG, LINC01963, ABCA12, IKZF2, FN1,
LINC00607, AQP12B, AQP12A, MIR4268, TMEM198, MAP2, UNC80, SLC4A3, OBSL1, STK11IP, INHA, TTLL4, STK36, RNF25, CNOT9, ZNF142, BCS1L, PLCD4, AAMP, GPBAR1, VIL1, SLC11A1, MIR26B, PNKD, CTDSP1,
USP37, CATIP, ARPC2, TMBIM1, BARD1, CCNYL1, FZD5, MIR4775, IDH1-AS1, IDH1, MYL1, PLEKHM3, ATG9A, RPE, CPS1-IT1, STK16, DNAJB2, GLB1L, MIR153-1, TUBA4B, TUBA4A, PTPRN, ANKZF1, ACADL, KANSL1L,
PIKFYVE, CXCR1, MIR548F2, CXCR2, CXCR2P1, RUFY4, TNP1, IGFBP2, RPL37A, IGFBP5, SMARCAL1, PECR, TMEM169, MARCHF4, XRCC5, KCNE4, ATIC, SP140, SLC16A14, KIF1A, B3GNT7, ARMC9, MIR4777, CRYGC, CRYGD,
CRYGB, CRYGA, LOC100507443, ARL4C, MSL3B, HJURP, UGT1A1, LOC100286922, MIR4439, SPP2, VWC2L-IT1, TMEM181, VWC2L, CREB1, METTL21A, LANCL1, CPS1, LOC200726, MIR3130-1, MDH1B, MIR3130-2, FASTKD2, CPO, DYTN, TNS1,
H3P6, WDFY1, SCG2, AP1S3, MRPL44, SERPINE2, FAM124B, CUL3, EXD3, USP40, SNORD51, SNORA41, EEF1B2, NDUFS1, CMKLR2, INO80D, SP110, MARCHF7, CD302, TRIP12, PTMA, COPS7B, MIR1471, PDE6D, NPPC,
RHBDD1, WDSUB1, ACSL3, SP100, GPM6A, LOC151475, CAB39, LINC00471, PSMD1, HTR2B, C2orf72, NUCLEOLIN, NMUR1, SNORD20, SNORD82, SNORA75, GCG, IFIH1, FAP, GCA, DPP4, TBR1, MIR2355, KLF7, EPHA4,
NRP2, ZDBF2, DNAJB3P, LOC151484, GPR55, UGT1A3, SPATA3, SPATA3-AS1, ITM2C, CARF, ADAM23, SLC4A10, LOC150935, MIR4786, OR6B2, OR6B3, PRR21, NDUFA10, OTOS, COPS9, MOGAT1, TRPM8, SGPP2, PSMD14, DGKD,
ATG16L1, SAG, SCARNA5, SCARNA6, CYP20A1, ICOS, GCSHP3, MIR5703, MIR4785, BAZ2B, DNER, AGFG1, PID1, ECEL1, ALPI, FBXO36, TEX44, COL4A4, MFF, KCNH7, LMTK1, UGT1A9, UGT1A5, UGT1A4, UGT1A10,
UGT1A6, UGT1A7, UGT1A8, MIR4269, B3GALT1, MIR2467, WDR12, ORC2, NIF3L1, XIRP2, RNPEPL1, CAPN10, GPR35, DUSP28, PP14571, MIR149, GPC1, ANKMY1, ASB1, IFT54, MGC16025, MIR4441, FARSB, PLA2R1, CASP8,
FLACC1, TWIST2, FLJ43879, TANK, MIR5001, EIF4E2, NGEF, INPP5D, NEU2, SNORC, CD28, CTLA4, RAPH1, ABI2, ACKR3, TIGD1, PRSS56, CHRND, CHRNG, CCL20, SLC19A4P, PPIL3, CLK1, NBEAL1, SPHKAP,
COL4A3, FZD7, SUMO1, DRC11, SCN7A, FASTKD1, BBS5, KLHL41, GBX2, SLC19A3, LOC100506124, TTC21B, TTC21B-AS1, SCN1A, LRRFIP1, MLPH, GRB14, KCTD18, RBMS1, LINC01107, HES6, LOC643387, PER2, LOC151174, ITGB6,
CCDC140, CASP10, MIR4440, MTERF4, PPP1R7, LOC200772, STK25, AOX1, LOC100507140, BZW1, AOX2P, SNED1, CCDC150, LOC100130452, CERS6-AS1, DHRS9, PHOSPHO2, CFAP210, PPIG, CERS6, COL6A3, ASB18, FIGN, VAV2, MIR4774,
SGO2, RTP5, PDCD1, CSRNP3, GALNT3, RBM44, RAB17, PRLH, RAMP1, SCLY, ESPNL, ILKAP, UBE2F, KLHL30, UBE2F-SCLY, SNORD70, SNORD11B, SNORD11, SNORA70F, PAX3, CFLAR-AS1, CFLAR, NDUFB3, HYCC2, ALPG,
SPATS2L, FAM117B, STRADB, TRAK2, DIRC3, TMEM237, ALS2, HDAC4, EFHD1, COPS8, ANKAR, ANO7, SEPTIN2, KCNJ13, PASK, HDLBP, MAB21L4, AGXT, AGAP1, OSGEPL1, ORMDL1, SCN3A, ASNSD1, PMS1, NOP58,
STK39, SLC40A1, C2orf66, FARP2, DIS3L2, GTF3C3, SH3BP4, STK17B, SLC38A11, PGAP1, SPC25, G6PC2, NOSTRIN, ABCB11, LOC728323, DAW1, PRSS46P, BOK-AS1, MPP4, CATSPERT, DTYMK, ATG4B, INPP1, FTCDNL1, C2orf69,
TYW5, MAIP1, ECEL1P2, SATB2-AS1, CDK15, GLS, NEMP2, MFSD6, GIGYF2, DNAH7, NR4A2, WDR75, LRP2, AKAP19, MSTN, SCN2A, SCN9A, SLC39A10, STAT1, NABP1, STAT4, HSPD1, HSPE1-MOB4, MOB4, HSPE1,
COQ10B, SF3B1, SATB2, HIBCH, GPD2, COL3A1, MIR1245A, MIR1245B, MIR3606, KLHL23, PHOSPHO2-KLHL23, HECW2, CAVIN2, PCGEM1, MARS2, ING5, RFTN2, NAB1, NEU4, DIRC1, MIR3129, METTL5, SSB, LINC01124, SP5,
TMEFF2, ANKRD44, METTL8, DCAF17, COBLL1, GORASP2, GAD1, ERMN, ACVR1C, ICA1L, MYO1B, CWC22, MIR1258, PLCL1, UBR3, CYBRD1, TLK1, GALNT5, CYTIP, ACVR1, BOLL, MIR4437, ALPP, MYO3B, COL5A2,
TFPI, C2orf80, TMPRSS2, MIR561, SLC25A12, DYNC1I2, THSD7B, CCDC148-AS1, IGLL1, DAPL1, NEUROD1, ITGA4, NUP35, DUSP19, DNAJC10, FRZB, NCKAP1, PPP1R1C, ITPRID2, UPP2, CCDC148, ZNF804A, D2HGDH, CALCRL, METAP1D,
PDE1A, PKP4, ZSWIM2, HAT1, CHRNA1, FKBP7, PJVK, PRKRA, TTN, TTN-AS1, CCDC141, CERKL, DLX1, DLX2, ITGA6, WIPF1, GULP1, UBE2E3, PLEKHA3, RBM45, CHN1, OSBPL6, RAPGEF4-AS1, PDK1, ERBB4,
LY75, LY75-CD302, FAM171B, LINC01116, MIR1246, ATP5MC3, MIR933, PRSS45P, EVX2, HOXD13, LNPK, FSIP2, GPR155, IFT70A, IFT70B, ATF2, GAL3ST2, ZC3H15, RAPGEF4, HOXD9, HOXD11, HOXD10, HOXD12, MTX2, SP9,
SP3, CIRSR, SCRN3, LINC01305, MIR10B, HOXD8, HOXD3, HOXD1, HOXD4, HOXD-AS2, HAGLR, NRG1, CDCA7, ITGAV, SIGLEC11, OLA1, PDE11A, MAP3K20-AS1, MAP3K20, SPAG16, HNRNPA3, LOC100130691, MIR3128, NFE2L2, AGPS,
ZDHHC18, PIGV, SFN, ARID1A, SLC9A1, RPA2, GPATCH3, GPN2, FAM76A, STX12, SCARNA1, PPP1R8, IFI6, NR0B2, TM4SF20, ZEB2-AS1, PTAFR, MIR4751, ATF5, RNU11, GMEB1, NUDC, KDF1, SMPDL3B, THEMIS2,
FGR, XKR8, MIR4750, AKT1S1, TBC1D17, ARHGAP15, SNORA44, SNORA16A, SNHG12, SNORD99, SNORA61, RAB42, DNAJC8, NUP62, TAF12, YTHDF2, TENT5B, TRNP1, KYNU, OPRD1, MED18, PHACTR4, AHDC1, TRNAU1AP, SNHG3,
RCC1, ATP5IF1, SESN2, TEX41, MIR4682, PARD3B, WDTC1, RPL21P28, TMEM200B, SRSF4, EPB41, MATN1-AS1, MATN1, EYA3, IL4I1, LOC644961, MCMBP, SEC23IP, LAPTM5, MIR4420, ZEB2, PTPRU

Low copy number (464):
METTL21EP, CENPQ, DCLK1, GCOM1, MYZAP, USP3, SYCP2L, TRIM64B, CCDC144NL, DAPK2, C2CD4B, C2CD4A, OR2T5, APH1B, LACTB, FBXL22, USP3-AS1, MGC15885, MIR190A, OR4F17, RPS27L, VPS13C, ETV1, NHP2, RMND5B,
GMCL2, N4BP3, FAM153CP, PROP1, TPM1, ZNF454, ZNF354C, ZNF879, LOC340107, ADCY8, CDC42BPA, CA12, RAB8B, USP22, GUCY2GP, TEX21P, WDR89, SGPP1, HSP90AB4P, AACSP1, AP4E1, DCAF13P3, USP50, USP8, HDC,
GABPB1-IT1, DTWD1, TRPM7, OR5AC2, OR5H14, OR5H1, OR5H15, GPX2, CHURC1, RAB15, FNTB, MIR4706, LOC100506321, CHURC1-FNTB, ZBTB25, AKAP5, ZBTB1, HSPA2, PPP1R36, MTHFD1, POLR2M, PPP2R5E, GCNT3, FAM81A, LINC03033,
ST3GAL6, ST3GAL6-AS1, OR5K2, CLDND1, GPR15, OR5K1, OR5K4, OR5H6, OR5H2, CCPG1, PIGB, PIERCE2, MIR628, EID1, FGF7, PHYKPL, HNRNPAB, CLK4, ZNF354B, ZNF354A, ZFP2, SLC24A5, CTXN2, MYEF2, NRN1,
OR2T3, GPHB5, SLTM, MIR4712, GABPB1-AS1, TIPE3, MIR4713, SPPL2A, SLC27A2, RIOX2, GABRR3, CRYBG3, ARL6, OR5K3, MAX, MIR4708, FUT8-AS1, BNIP2, COXFA4L3, MIR147B, SLC30A4, BLOC1S6, ESR2, FOXB1, SERTAD4BP,
MIR2116, CCNB2, AQP9, CPOX, PRTG, DNAAF4-CCPG1, DNAAF4, PYGO1, RAB27A, RSL24D1, TFG, CDC50CP, FAM217A, FAM50B, MINDY2, SCARNA27, EEF1E1, BLOC1S5, EEF1E1-BLOC1S5, PIP5K1P1, DUT, CEP152, SECISBP2L, HULC, SLC35B3,
LNP1, TOMM70, TBC1D23, GRM6, PPP1R3G, ZNF280D, MIR3691, SSR1, LINC00879, ADAMTS2, ONECUT1, GLDN, TMOD2, LYSMD2, SNRNP48, ASXL3, TLN2, DSP, DBN1, PFN3, F12, PRR7, DOK3, DDX41, TMED9,
FAM193B, PDLIM7, B4GALT7, GRK6, PRR7-AS1, PLEKHG3, HIF1A-AS2, SPTB, RHOJ, HMGN2P46, SQOR, LDHAL6B, RNF111, GTF2A2, GABPB1, CTNNA3, RFX7, PRP4K, ECI2, TXNDC5, BMP6, RIOK1, TMEM45A, NIT2, RREB1,
CAGE1, RPP40, LINC00926, LEO1, OR4F5, BCL2L10, MIR1266, ARPP19, NSUN3, DHFR2, NDUFAF4P1, COPS2, MIR4716, GALK2, DMXL2, SCG3, TFAP2A, TFAP2A-AS1, MIR5689, LINC00518, GNB5, PAK1IP1, ADAM10, STX19, SLC34A1,
FGFR4, SNAPC1, SYT16, SYNE2, MIR3921, COL8A1, TEX56P, TUBB2B, LINC01011, TUBB2A, LOC100507194, BPHL, NQO2, HTATSF1P2, RIPK1, LY86, LOC145783, TMOD3, ATOSA, MYO5C, RGS14, PRELID1, LMAN2, MXD3, RAB24,
LOC202181, ZNF346, DCBLD2, CDYL, TEX9, MNS1, MIR4645, SERPINB9, SERPINB9P1, SERPINB6, SHC4, PROS1, SERPINB1, MAPK6, ATP8B4, FAM227B, MLLT10P1, OR2T2, ARL13B, ANXA2, LOC100506207, ZNF438, WRNIP1, MYO5A, LINC01600,
FBN1, FRG1BP, NEDD4, EPHA6, LY86-AS1, PXDC1, LYRM4, F13A1, IRF4, FOXC1, C6orf52, SLC12A1, FUT8, ABI3BP, ADGRG7, FILIP1L, CMSS1, CYP19A1, GCNT2, HUS1B, GOLGA6L6, GOLGA8CP, HIF1A, ALDH1A2, CGNL1,
PRKCH, FOXQ1, FOXF2, PTK2, HERC1, NSD1, TCF12, NBEAP1, LINC01193, LOC646214, MYO1E, WDR72, LIPC, HERC2P3, GMDS-DT, EXOC2, GUSBP2, CXADRP2, CHEK2P2, LINC00960, FRG2C, HSPH1, MIR1324, N4BP2L1, GPR12,
ICE2, ZAR1L, RNU6-78P, FAM138A, POLR1D, STARD13-AS, LOC100270746, MEDAG, MICOS10P1, N4BP2L2-IT2, MTIF3, GTF3A, RASL11A, SNORA27, RPL21, SNORD102, MAB21L1, LINC00423, RFC3, GSX1, TEX26-AS1, N4BP2L2, USP12, LINC00398, KCNH5,
SEMA6D, KL, USPL1, PSMG4, CDX2, URAD, SLC22A23, PDX1, HMGB1, USP32P2, MYLK4, RXFP2, SLC46A3, POMP, MIEF2, SMCR8, LLGL1, ALKBH5, FLII, SNTN, MIR548AS, MIR2681, ERCC5, BIVM-ERCC5, PAN3-AS1,
PSMD6-AS2, PSMD6, MTUS2-AS1, LINC00544, LINC00426, UBL3, LINC00297, PRICKLE2-AS3, PRICKLE2-AS2, PRICKLE2-AS1, LINC00994, METTL21C, TEX30, LRTM3, SHMT1, LINC00460, TOP3A, RNU6-76P, WASF3, MIR4705, LINC00240, LIG4, MIR3136, MIR4272, TPP2,
C3orf49, THOC7, PRICKLE2, UBA3, BIVM, POGLUT2, PDS5B, RASD1, MED9, ARL6IP5, ARGLU1-DT, ATP5F1EP2, SHQ1, TNFSF13B, SLC10A2, LOC285768, ABHD13, TMF1, PROK2, GPR27, LGALS9C, FGF14-AS2, BLOC1S5-TXNDC5, LMOD3, PAN3,
EFNB2, ARGLU1, ATPAF2, LINC00443, DRG2, MYO15A, BRCA2, CDRT15L2, GXYLT2, KBTBD8, NBPF3, CEP15, FEZF2, RORA, MIR33B, SYNPR-AS1, SREBF1, SMCR5, DRC3, CCDC144CP, PDHB, FGF14-IT1, LINC00870, KCTD6, ACOX2,
FAM107A, RPP14, CSGALNACT2, TBC1D28, TOM1L2, GOLGA8DP, KATNAL1, PTPRG-AS1, POU1F1, CHMP2B, MIR4795, PXK, SLC47A1, NRG3

Gene set: RD
